Phenotype: Hyposthenuria
Species: Homo sapiens
Database: Human Phenotype Ontology gene annotations
Description: An abnormally low urinary specific gravity, i.e., reduced concentration of solutes in the urine.
Identifier: HP:0003158
Synonyms: Reduced urinary osmolality
Parent terms: is a Abnormal urine osmolality

Genes with this phenotype in their diseases (10):
- SLC12A1 (solute carrier family 12 member 1): Bartter disease type 1 (OMIM:601678)
- AVPR2 (arginine vasopressin receptor 2): Arginine vasopressin resistance (ORPHA:223, very frequent); nephrogenic syndrome of inappropriate antidiuresis (OMIM:300539, 1/2)
- NPHP1 (nephrocystin 1): nephronophthisis 1 (OMIM:256100)
- ARNT2 (aryl hydrocarbon receptor nuclear translocator 2): Webb-Dattani syndrome (OMIM:615926, 5/5)
- CLDN16 (claudin 16): renal hypomagnesemia 3 (OMIM:248250, 1/1)
- UMOD (uromodulin): familial juvenile hyperuricemic nephropathy type 1 (OMIM:162000, 3/8)
- CLCN5 (Cl-/H+ antiporter 5): low molecular weight proteinuria with hypercalciuric nephrocalcinosis (OMIM:308990, 6/6)
- AQP2 (aquaporin 2): Arginine vasopressin resistance (ORPHA:223, very frequent)
- ATP6V1B1 (ATPase H+ transporting V1 subunit B1): renal tubular acidosis, distal, 2, with progressive sensorineural hearing loss (OMIM:267300, 5/5)
- KCNJ1 (potassium inwardly rectifying channel subfamily J member 1): Bartter disease type 2 (OMIM:241200)
